Disease: Inflammation
Species: Rattus norvegicus
Database: Rat Genome Database disease ontology annotations
Description: A pathological process characterized by injury or destruction of tissues caused by a variety of cytologic and chemical reactions. It is usually manifested by typical signs of pain, heat, redness, swelling, and loss of function.
Identifier: DOID:9005372
Synonyms: Inflammations; inflammatory disease
Parent terms: is a Immune & Inflammatory Diseases; is a Pathologic Processes
Child terms with annotated genes: sinusitis (80); autoinflammatory disease (147); immunodeficiency 82 (1); immunodeficiency 71 (1); osteomyelitis (19); nephritis (423); rheumatic disease (756); neuritis (188); pharyngitis (3); gastroenteritis (483); dermatitis (463); myelitis (31); rhinitis (217); pancreatitis (213); pneumonia (289); bronchitis (109); myositis (87); encephalomyelitis (174); spondylitis (44); thyroiditis (50); Systemic Inflammatory Response Syndrome (385); Neurogenic Inflammation (15); Foreign-Body Reaction (3); Serositis (2); Acute-Phase Reaction (22); Suppuration (51); Otitis (139); Autoinflammation with Arthritis and Dyskeratosis (1); systemic lupus erythematosus (212); meningitis (84); encephalitis (88); fasciitis (1); periostitis (2)
Further genes annotated only to more specific terms: 2062
Evidence codes: EXP inferred from experiment; IDA direct assay; IEP expression pattern; IMP mutant phenotype; ISO sequence orthology

Genes annotated directly (232):
- A2m: IEP PMID:6202298
- Abcb4: ISO from CTD PMID:22022477
- Ace2: ISO from CTD PMID:19453650
- Acsl3: IEP PMID:14622223
- Acsl4: IEP PMID:14622223
- Acsl6: IEP PMID:14622223
- Acss2: ISO PMID:25533197
- Adipoq: ISO from CTD PMID:12860835
- Adora1: IDA PMID:2167912
- Ager: ISO PMID:21906738; ISO from CTD PMID:22178603
- Agt: ISO from CTD PMID:15944212
- Agtr1a: ISO PMID:15153562
- Agtr2: ISO PMID:15153562
- Ahr: ISO from CTD PMID:22273745
- Aif1: IEP PMID:19020040
- Akap12: IEP PMID:24623461
- Akr1b1: ISO PMID:17030682
- Akt1: ISO PMID:19622728; ISO from CTD PMID:24448315 | severity, ISO PMID:23904165
- Alox15: ISO PMID:17384141; ISO PMID:19787041
- Alox5: IMP PMID:1386887
- Alox5ap: IMP PMID:19749079
- Ambp: ISO PMID:17765145
- Angpt1: ISO from CTD PMID:18480750
- Anxa1: IEP PMID:11005211
- Apoa1: ISO from CTD PMID:20972769
- Apoa4 (apolipoprotein A4): IEP PMID:10892728
- Asic1 (acid sensing ion channel subunit 1): ISO from CTD PMID:11588175
- Asic2: ISO from CTD PMID:11588175
- Asic3: ISO from CTD PMID:11588175
- Atp7b: ISO from CTD PMID:22945834
- Bdkrb1: ISO from CTD PMID:20152050
- Bdkrb2: IMP PMID:7791078; ISO PMID:15021973; ISO from CTD PMID:20152050
- Bdnf: IEP PMID:20223282; ISO from CTD PMID:21087489
- Bpifa1: ISO PMID:20949060
- Cabs1: treatment, ISO PMID:25632019
- Calca: IEP PMID:21958434; ISO from CTD PMID:11588175
- Camk2a: IEP PMID:12176168
- Casp1: ISO from CTD PMID:22325453
- Cck: ISO from CTD PMID:14599722
- Ccl11: ISO from CTD PMID:23707484
- Ccl2 (C-C motif chemokine ligand 2): IEP PMID:20921064; ISO from CTD PMID:14570645
- Ccl3: ISO from CTD PMID:19762220
- Ccl4: ISO from CTD PMID:19762220
- Ccl5: IEP PMID:17164972; ISO PMID:19486528
- Ccr1 (C-C motif chemokine receptor 1): ISO PMID:17234893; ISO PMID:18088392
- Ccr5: IEP PMID:16320322
- Cd36: ISO PMID:22470565
- Cd3e: ISO from CTD PMID:22325453
- Cd40: ISO PMID:17804565
- Cdk5: IDA PMID:16407116
- Cebpb (CCAAT/enhancer binding protein beta): ISO PMID:10370372
- Chia: ISO PMID:17450126
- Chrna4: ISO from CTD PMID:20943775
- Chrnb2: ISO from CTD PMID:20943775
- Chuk: ISO PMID:20472709
- Cln6 (CLN6, transmembrane ER protein): ISO from CTD PMID:23789114
- Col2a1: ISO from CTD PMID:24144632
- Crhr2: ISO from CTD PMID:16855006
- Crp: IEP PMID:19917410; ISO from ClinVar; ISO from CTD PMID:14970111
- Csf2: ISO from CTD PMID:23159501
- Ctla4: ISO PMID:21072213
- Cx3cr1: IEP PMID:23110394; ISO PMID:23299473
- Cxcl1 (C-X-C motif chemokine ligand 1): IDA PMID:19497959; IEP PMID:8833037
- Cxcl2 (C-X-C motif chemokine ligand 2): ISO from CTD PMID:23451061
- Cxcl3: IEP PMID:8833037
- Cxcr2: IMP PMID:15516486; ISO PMID:23144964
- Cxcr3: ISO from CTD PMID:12517959
- Cybb: ISO PMID:19234224
- Cyp1a1: IEP PMID:16006567
- Cyp2b1: EXP from CTD PMID:21467745
- Cyp2b2: EXP from CTD PMID:21467745
- Cyp3a2: EXP from CTD PMID:21467745
- Cyp3a23-3a1: EXP from CTD PMID:21467745; IEP PMID:15771231
- Cysltr1: ISO PMID:12487226
- Dusp10: ISO from CTD PMID:17151092
- Edn1: ISO from CTD PMID:23451061
- Ednra (endothelin receptor type A): ISO PMID:18632188
- Efnb1: ISO from CTD PMID:24098442
- Egfr: IMP PMID:22824323
- Egr1: ISO from CTD PMID:22094456
- Eif4ebp1: ISO from CTD PMID:26297436
- Epo (erythropoietin): ISO from CTD PMID:21497595
- Ercc1: ISO PMID:24011075
- F11r: IEP PMID:17007822
- F2r: ISO from CTD PMID:20008134
- F2rl1: ISO from CTD PMID:12682265
- F3: IEP PMID:25772383
- Fgf2: IEP PMID:19474406; ISO from CTD PMID:21087489
- Fgg (fibrinogen gamma chain): treatment, IEP PMID:11490095
- Fndc5: ISO from CTD PMID:32165127
- Gal: ISO from CTD PMID:17999197
- Galns: ISO from CTD PMID:7849337
- Gata3: ISO from CTD PMID:22325453
- Gba1: ISO PMID:11994410
- Grk5: ISO PMID:20945396
- Hmgb1: ISO from CTD PMID:21617575
- Hmox1: ISO from CTD PMID:12649161
- Hp: IEP PMID:12669191
- Icam1: IEP PMID:20980457; ISO PMID:15037117; ISO from CTD PMID:19324842 | treatment, IDA PMID:20600813; ISO PMID:21658725
- Ido1: ISO from CTD PMID:16365156
- Ifng: ISO from CTD PMID:21937650 | resistance, ISO PMID:20953328
- Ifnl3: ISO from CTD PMID:28394349
- Ikbkb: ISO from CTD PMID:29036520
- Il10: IEP PMID:23861957; ISO from CTD PMID:11181422; ISO PMID:20304473; 2 more
- Il13: ISO from CTD PMID:22867017
- Il15: IEP PMID:12572774
- Il17a: ISO from CTD PMID:22617429
- Il17ra: ISO from CTD PMID:29724254
- Il1a: ISO from CTD PMID:21467745; ISO PMID:2636224 | treatment, ISO PMID:8761432
- Il1b (interleukin 1 beta): IDA PMID:22994521; IEP PMID:15050649; IEP PMID:17676395; 1 more | treatment, IEP PMID:25706245; IEP PMID:26069367
- Il1rl1: ISO from CTD PMID:40097042
- Il1rn: IEP PMID:15050649; ISO from CTD PMID:25665855
- Il4i1: ISO from CTD PMID:36537648
- Il6: ISO from CTD PMID:11181422 | treatment, IDA PMID:25319517
- Irf7: ISO from CTD PMID:20513754
- Itgal: ISO PMID:15037117
- Jak2 (Janus kinase 2): ISO from CTD PMID:20943775
- Kcnk2: IEP PMID:22273507
- Kdm3b: ISO from ClinVar PMID:25741868
- Klk1: IDA PMID:17015177
- Kynu: ISO from CTD PMID:16365156
- Lcn2: ISO from CTD PMID:20118187
- Lep: ISO from CTD PMID:14599722
- Lst1: severity, ISO PMID:16362817
- Ltb4r (leukotriene B4 receptor): ISO from CTD PMID:10934231
- Ltf: ISO from CTD PMID:16141546
- Masp2 (MBL associated serine protease 2): ISO from CTD PMID:12904520
- Mbp: ISO from CTD PMID:15159442
- Mif: IDA PMID:16455830; ISO PMID:17435771; ISO from CTD PMID:20127836
- Mir21 (microRNA 21): ISO from CTD PMID:29355689
- Mir217 (microRNA 217): ISO from CTD PMID:26891083
- Mir22: ISO from CTD PMID:28161397
- Mir30c1: ISO from CTD PMID:34217758
- Mir34a: ISO from CTD PMID:23834033
- Mki67: ISO PMID:21536322
- Mmp2: ISO from CTD PMID:24795235
- Mmp9: ISO PMID:16489579; ISO from CTD PMID:24429678
- Mpo: ISO from CTD PMID:10407471
- Mtor: treatment, IMP PMID:23211629
- Muc2: IEP PMID:15980276
- Mvk: ISO from CTD PMID:24073415
- Myd88: ISO from CTD PMID:22053092
- Ngf: IEP PMID:19200610; ISO from CTD PMID:10653021
- Nlrp3: ISO from CTD PMID:12032915
- Nos2: ISO from CTD PMID:11289658
- Npff: IEP PMID:10220558
- Nppb: ISO from CTD PMID:19803787
- Npy5r: IDA PMID:12161018
- Nr1h4 (nuclear receptor subfamily 1, group H, member 4): ISO from CTD PMID:29142166
- Ntrk2: IEP PMID:21958434
- Oprm1: IEP PMID:19298846
- Oxt: ISO from CTD PMID:18940936
- Parp1: ISO from CTD PMID:18261157
- Pcsk1: IEP PMID:14630714; IEP PMID:27837406
- Pcsk2: IEP PMID:14630714; IEP PMID:27837406
- Pde5a: IMP PMID:19129291
- Pdgfb: ISO PMID:11780721
- Pdpn: IEP PMID:15849211
- Pgf: ISO PMID:19356732 | severity, ISO PMID:15911697; ISO PMID:17157858
- Pik3cg: IMP PMID:17526805
- Pla2g4a: IMP PMID:17305324
- Pla2g7: ISO PMID:19886071
- Plaa: ISO from CTD PMID:11094054
- Plau: ISO PMID:20466854; ISO PMID:20646237
- Plaur: ISO from CTD PMID:22261521
- Pomc: IEP PMID:27837406; ISO PMID:21378282; ISO PMID:2550304
- Ppara: ISO from CTD PMID:21300114
- Pparg: IMP PMID:18455351; IMP PMID:18479673; ISO from CTD PMID:19926821
- Procr: ISO from CTD PMID:23774263
- Ptgdr2: ISO PMID:21646789
- Ptger4: ISO from CTD PMID:18287210 | treatment, IMP PMID:18498708
- Ptges: IEP PMID:15044444; ISO from CTD PMID:25314295
- Ptgs2 (prostaglandin-endoperoxide synthase 2): IMP PMID:17701021; IMP PMID:18266613; IMP PMID:18435714; 1 more
- Ptpn1: ISO from CTD PMID:28899902
- Rorc: ISO from CTD PMID:22325453
- S100a8: IEP PMID:15221771
- S100b: ISO PMID:21034449
- Scgb1a1: ISO from CTD PMID:16052892
- Sdc1: IDA PMID:14704229
- Selenos: ISO from CTD PMID:16227999
- Sell: ISO PMID:22391529
- Selp: ISO PMID:22391529
- Serpinc1: IEP PMID:17850787 | treatment, ISO PMID:16095456
- Serpinf1 (serpin family F member 1): ISO PMID:18322021
- Serping1: treatment, ISO PMID:27153875
- Sh2b3: ISO from CTD PMID:21496118
- Slc11a1: ISO PMID:17035062; ISO from CTD PMID:38762191
- Slc22a5: ISO from CTD PMID:21641380
- Sod1: ISO from CTD PMID:22867017
- Sparc: ISO PMID:17717147
- Spink1: IEP PMID:7526044
- Spp1: ISO PMID:16105024
- Stat3: ISO from CTD PMID:20943775
- Sts: ISO from CTD PMID:24497646
- Sult2b1: ISO from CTD PMID:27052460
- Tac1: IEP PMID:18053315; ISO from CTD PMID:14499429
- Tacr1: IMP PMID:18053315
- Tacr3: IEP PMID:10891623
- Tbx21: ISO from CTD PMID:22325453
- Tes: ISO from CTD PMID:39237074
- Tf: ISO from CTD PMID:20008134
- Tfam: IDA PMID:22469910
- Tfrc (transferrin receptor): ISO from CTD PMID:16603144
- Tgfa: ISO from CTD PMID:11919079
- Tgfb1: ISO from CTD PMID:19138248
- Thbd: treatment, ISO PMID:24004409
- Timp1: ISO from CTD PMID:17569694
- Tlr2: IDA PMID:16154916; ISO PMID:19479087; ISO PMID:20016195; 2 more
- Tlr4: ISO from CTD PMID:16651628
- Tlr6: IDA PMID:16154916; ISO PMID:20016195
- Tlr9: ISO from CTD PMID:19797157
- Tnf: ISO from CTD PMID:11181422 | treatment, IEP PMID:25706245; IEP PMID:26069367
- Tnfaip3: ISO from CTD PMID:24453940
- Tnfaip6: treatment, ISO PMID:21837654
- Tnfrsf11a: ISO PMID:18248671
- Tnfrsf11b: ISO from CTD PMID:23333834
- Tnfrsf1b: ISO PMID:21081778
- Tnfsf15: ISO from CTD PMID:20980995
- Tp73: ISO from CTD PMID:28212736
- Trex1: ISO from CTD PMID:16845398
- Trpa1: ISO from CTD PMID:20601631 | treatment, ISO PMID:22905134
- Trpc1: ISO from CTD PMID:25736131
- Trpv1: IEP PMID:21958434; ISO from CTD PMID:17575321
- Tsc2: ISO from CTD PMID:26297436
- Tslp: ISO from CTD PMID:28329851
- Ucn: ISO from CTD PMID:10213916
- Ucn3: ISO from CTD PMID:16855006
- Ugt1a1: ISO PMID:16339353
- Vdr: ISO PMID:20008294
- Vegfa: ISO from CTD PMID:19324842
- Wdr1: ISO from CTD PMID:17515402
- Zfp36: ISO from CTD PMID:12756304
